Organism: Homo sapiens
Source: Harmonizome dataset Pathway Commons Protein-Protein Interactions
Set type: interacting protein
Association: protein-protein associations from low-throughput or high-throughput protein-protein interaction data
Measurement: association by data aggregation

Genes (30):
ABL1 ADCY1 ADCY10 ADCY2 ADCY3 ADCY4 ADCY5 ADCY6 ADCY7 ADCY8 ADCY9 CALM1 FYN GNAI1 GNAI2 GNAI3 GNAL GNAS GNAZ GPR161 HCN1 HCN2 HCN3 IFT122 IFT140
SRC TTC21B TULP3 WDR19 WDR35

Gene set: HCN4
hyperpolarization activated cyclic nucleotide gated potassium channel 4. This gene encodes a member of the hyperpolarization-activated cyclic nucleotide-gated potassium channels. The encoded protein shows slow kinetics of activation and inactivation, and is necessary for the cardiac pacemaking process. This channel may also mediate responses to sour stimuli. Mutations in this gene have been linked to sick sinus syndrome 2, also known as atrial fibrillation with bradyarrhythmia or familial sinus bradycardia. Two pseudogenes have been identified on chromosome 15. [provided by RefSeq, Oct 2008] (NCBI Entrez Gene Database, 10021)
Link: http://www.ncbi.nlm.nih.gov/gene/10021
